endosome lumen
Danio rerio, Gene Ontology annotations

The volume enclosed by the membrane of an endosome.

Identifier: GO:0031904
Parent terms: is a intracellular organelle lumen; part of endosome
Aspect: cellular component
Evidence codes: IEA electronic annotation

Genes annotated directly (2):
- lrp2b (low density lipoprotein receptor-related protein 2b): located in, IEA
- lrp2a (low density lipoprotein receptor-related protein 2a): located in, IEA
